positive regulation of response to food
Sus scrofa, Gene Ontology annotations

Any process that activates, maintains, or increases the rate of a response to a food stimulus.

Identifier: GO:0032097
Synonyms: up regulation of response to food; up-regulation of response to food; upregulation of response to food
Parent terms: is a regulation of response to food; is a positive regulation of response to nutrient levels
Regulates: positively regulates response to food
Child terms with annotated genes: positive regulation of appetite (4)
Aspect: biological process
Evidence codes: ISS sequence or structural similarity

Genes annotated directly (1):
- GHRL (ghrelin and obestatin prepropeptide): involved in, ISS

Further genes annotated to more specific terms (3):
- NPY (neuropeptide Y)
- GHSR (growth hormone secretagogue receptor)
- AGRP (agouti related neuropeptide)
